KIR2DL2 (Homo sapiens): relations recorded in curated interaction databases

KIR2DL2 interacts with B2M (BIND/IntAct) [PMID 10097129, 24018270]; CD93 (HPRD) [PMID 9476117]; FAAP100 (BioGRID) [PMID 33961781]; FAM114A2 (BioGRID) [PMID 33961781]; FGF1 (IntAct) [PMID 11432880]; HLA-C (BIND/IntAct/BioGRID/HPRD) [PMID 10097129, 10850706, 18322206, 24018270]; KIR2DL1 (BioGRID) [PMID 33961781]; KIR2DS2 (BioGRID) [PMID 33961781]; KIR2DS3 (BioGRID) [PMID 33961781]; KIR3DL1 (BioGRID) [PMID 26186194, 28514442]; KIR3DS1 (BioGRID) [PMID 26186194, 28514442]; KPNA2 (BIND/IntAct) [PMID 10097129, 24018270]; MYADM (BioGRID) [PMID 33961781]; STON2 (IntAct) [PMID 11454741]; STX10 (BioGRID) [PMID 33961781]; SYT1 (IntAct) [PMID 15603740]; VANGL1 (BioGRID) [PMID 33961781]; ZDHHC17 (IntAct) [PMID 15603740].